Organism: Homo sapiens
Source: Enrichr library Rummagene signatures
Set type: gene sets mined from supplementary tables of open-access papers
Resource: https://rummagene.com/

Labelled down (21):
- AKR1B1 (aldo-keto reductase family 1 member B)
- ARL6IP5 (ARF like GTPase 6 interacting protein 5)
- CALCOCO1 (calcium binding and coiled-coil domain 1)
- CPSF3 (cleavage and polyadenylation specific factor 3)
- DAG1 (dystroglycan 1)
- ELP4 (elongator acetyltransferase complex subunit 4)
- EXOSC7 (exosome component 7)
- MAP3K20 (mitogen-activated protein kinase kinase kinase 20)
- MCTS1 (MCTS1 re-initiation and release factor)
- MSRB2 (methionine sulfoxide reductase B2)
- MYCBP (MYC binding protein)
- OGT (O-linked N-acetylglucosamine (GlcNAc) transferase)
- PITPNB (phosphatidylinositol transfer protein beta)
- PLRG1 (pleiotropic regulator 1)
- PTGES3 (prostaglandin E synthase 3)
- PTK2 (protein tyrosine kinase 2)
- SLC31A2 (solute carrier family 31 member 2)
- STK16 (serine/threonine kinase 16)
- TFRC (transferrin receptor)
- TSPAN7 (tetraspanin 7)
- ZNF322 (zinc finger protein 322)

Set: PMC3102668-pone.0019774.s020.xls-LR Vs LT Postnatal-Down-Human Gene
Study: PMC3102668
